Organism: Homo sapiens
Source: Enrichr library Rummagene transcription factors
Set type: gene sets mined from supplementary tables of open-access papers
Resource: https://rummagene.com/

Genes (1772):
A4GALT, AAAS, AACS, ABCC3, ABHD16B, ABHD17B, ABHD2, ABLIM2, ACAA1, ACBD3, ACBD6, ACOT1, ACOT11, ACOT2, ACSBG2, ACSL4, ACTB, ACTG1, ACTL7B, ACVR1, ACVR1C, ACVR2A, ACYP2, ADAM17, ADAM2,
ADAMTS8, ADAMTS9, ADCK2, ADGRG1, ADI1, ADO, ADRM1, AGFG2, AGK, AGPAT1, AGPAT3, AGRN, AGTRAP, AIFM1, AJUBA, AKAP8, AKIRIN2, AKR1E2, AKT2, ALDH2, ALG9, AMDHD1, AMDHD2, AMER3, AMFR,
AMOTL2, ANGEL1, ANKAR, ANKMY2, ANKRD17, ANKRD33B, ANKRD37, ANKRD39, ANKRD46, ANKRD50, ANO7, ANP32A, ANP32CP, ANP32E, AOPEP, AP1S2, AP2B1, AP3M1, APCDD1, APLF, APLP2, APOLD1, APTX, AQP11, ARAP2,
ARCN1, ARF4, ARFGAP2, ARFGEF3, ARHGAP12, ARHGAP29, ARHGAP31, ARHGAP45, ARHGDIA, ARHGEF17, ARHGEF28, ARHGEF7, ARID1A, ARID1B, ARID3B, ARID4B, ARL4C, ARL5A, ARL8B, ARMC10, ARNT, ARNT2, ARPC2, ARPP19, ARRB2,
ART5, ASB2, ASCL2, ASF1A, ASPSCR1, ASXL1, ATF1, ATF2, ATF3, ATG101, ATIC, ATL2, ATOH8, ATP13A2, ATP1B1, ATP1B3, ATP23, ATP2A2, ATP6V0A4, ATXN7L3, AUNIP, AURKAIP1, AUTS2, AVPI1, AXIN2,
AZIN1, B3GAT3, B3GNT7, B4GALNT4, B9D2, BACH1, BACH2, BAHCC1, BAHD1, BAP1, BASP1, BAZ1A, BBS9, BCL11A, BCL2L1, BCL3, BCL6, BCL9, BCL9L, BCLAF1, BCOR, BCS1L, BHLHA9, BHLHE40, BHLHE41,
BIRC2, BIRC6, BLMH, BMF, BMI1, BMP1, BMP2K, BMPR1A, BNIP3, BRAF, BRD10, BRI3, BRPF1, BSG, BTAF1, BTG3, BUB3, BUD13, BZW1, C1QTNF6, C2CD2, C2CD2L, C2CD4A, C2CD4D, CA8,
CABLES1, CACFD1, CACNA1C, CACNA1I, CACUL1, CALCOCO2, CAMK2G, CAMSAP1, CAMSAP2, CASC3, CASP7, CASP9, CAST, CASTOR1, CASZ1, CAT, CBR4, CBX3, CCDC106, CCDC120, CCDC34, CCDC6, CCDC60, CCDC85B, CCDC88A,
CCDC97, CCHCR1, CCM2, CCM2L, CCND1, CCND2, CCNE1, CCNL1, CCNQ, CCR7, CCSER2, CCT8L1P, CCT8L2, CD2BP2, CD34, CD44, CD55, CD7, CD82, CD9, CDADC1, CDC14B, CDC14C, CDC34, CDC42EP1,
CDC42EP4, CDCA4, CDH1, CDH23, CDH24, CDH3, CDH8, CDK13, CDK14, CDK17, CDK2, CDK5R1, CDK6, CDKN1A, CDKN1C, CDKN2A, CDKN2AIP, CDKN2B, CDR2L, CDS1, CDSN, CEBPA, CENPH, CEP112, CEP131,
CEP135, CEP41, CEP43, CEP63, CEP95, CERT1, CES4A, CFAP57, CFAP68, CFAP97, CGGBP1, CHAMP1, CHD9, CHKA, CHMP4C, CHP1, CHRAC1, CHST15, CHSY1, CIAO2A, CIPC, CIRBP, CISH, CKAP5, CKS1B,
CLASP1, CLASP2, CLCF1, CLDN15, CLIC1, CLIC4, CLIP2, CLK2, CLPTM1L, CLPX, CLSTN3, CLU, CLXN, CMC2, CMIP, CMTM7, CNIH1, CNN1, CNN2, CNN3, CNOT8, CNTRL, COA6, COA8, COL18A1,
COL1A1, COL26A1, COL4A1, COL6A2, COL7A1, COL9A2, COL9A3, COMMD3-BMI1, COMP, COQ4, CORO1C, COX20, COX5B, CPAP, CPD, CPEB4, CPN2, CPPED1, CPSF4, CPT1A, CRABP2, CREB1, CRELD1, CRIP2, CRISPLD2,
CROCC, CRTAP, CS, CSAD, CSF1, CSNK1A1, CSNK1D, CTCF, CTDSP1, CTDSP2, CTDSPL2, CTIF, CTSB, CTXN1, CUEDC2, CUX1, CWC27, CWH43, CXXC5, CYBC1, CYC1, CYP11A1, CYP24A1, CYP2S1, DAB2IP,
DAGLB, DBI, DBX1, DCAF12L1, DCAF12L2, DCXR, DDB2, DDHD2, DDRGK1, DDT, DDTL, DDX5, DEAF1, DEK, DENND1A, DENND4C, DERL1, DGCR6, DGCR6L, DGKH, DIAPH1, DIP2C, DIPK2A, DISC1, DKK3,
DLC1, DLGAP4, DLK1, DLX3, DLX4, DMAC2L, DMTN, DNAJB1, DNAJB12, DNAJC27, DNAJC7, DNAJC9, DNLZ, DNMT1, DNMT3A, DNMT3B, DOLPP1, DOT1L, DPP8, DPP9, DPY19L4, DRAP1, DSCC1, DSP, DTNBP1,
DUS3L, DUSP16, DUSP4, DUSP7, DVL2, DYNC1I2, DYNC2I2, DYNLL2, EDN2, EEF1D, EEIG1, EFHD1, EFHD2, EFR3B, EGFR, EGLN3, EGR3, EIF2B4, EIF3D, EIF4E, EIF4E2, EIF5A, EIF5AL1, EIPR1, ELK4,
ELMO2, ELOVL5, ELP1, EML4, EMP3, EMSY, ENAH, ENG, ENGASE, EPAS1, EPC2, EPHA2, EPHB3, EPHB4, ERAL1, ERBB2, ERMARD, ERO1A, ERRFI1, ESYT2, ETFBKMT, ETV4, ETV6, EXT1, EXTL3,
EZH2, EZR, F7, FAAP20, FAM107B, FAM120A, FAM168A, FAM178B, FAM181A, FAM204A, FAM219B, FAM222A, FAM227B, FAM229B, FAM76B, FAM89B, FARP1, FAS, FBLN1, FBLN7, FBRSL1, FBXL16, FBXL3, FBXO31, FBXO42,
FBXO46, FBXO9, FDX1, FEM1B, FEM1C, FGF18, FGF22, FGF8, FGFR2, FGFRL1, FHL1, FHL2, FHOD1, FICD, FIP1L1, FIZ1, FKBP5, FLT3LG, FLVCR2, FMNL1, FMNL2, FNDC11, FNDC3A, FNIP1, FOSB,
FOSL2, FOXD2, FOXJ1, FOXJ3, FOXK1, FOXN3, FOXP1, FOXQ1, FRAS1, FRAT2, FRMD3, FSCN1, FST, FSTL1, FTH1, FTL, FUNDC2, FZD10, FZD9, FZR1, GAA, GADD45B, GALE, GALNT7, GAN,
GAPVD1, GAS1, GAS2L1, GAS6, GAS7, GATAD2B, GATB, GCA, GDF15, GDI2, GGA2, GGH, GIT1, GLI2, GLI3, GLYR1, GM2A, GNA12, GNA13, GNB1, GNG8, GNGT2, GOLGA2, GOLGA7, GOLIM4,
GON4L, GORASP2, GOSR2, GPANK1, GPAT4, GPCPD1, GPI, GPR135, GPR137, GPR153, GPR176, GPR20, GPR3, GPR37L1, GPR4, GPR62, GPRIN1, GPSM3, GPX1, GRAMD1A, GRHL2, GRIK4, GRIP2, GSC, GSE1,
GSG1L, GSK3A, GSK3B, GSN, GSPT1, GSTP1, GTF2I, GUCD1, GUK1, GXYLT1, H2AZ1, H2AZ2, H3-3A, H3-5, HACD2, HAGH, HAS3, HAUS8, HCFC2, HDAC11, HEBP2, HECTD1, HECW2, HELZ, HEMK1,
HES1, HES7, HEXB, HEXIM1, HINT3, HIP1, HIVEP1, HIVEP2, HJV, HMGA1, HMGA2, HMGB1, HMGN1, HNRNPA0, HNRNPC, HNRNPCL1, HNRNPCL2, HNRNPCL4, HNRNPD, HNRNPH3, HNRNPL, HNRNPLL, HNRNPU, HNRNPUL1, HOOK2,
HOXA10, HOXA5, HOXA6, HOXC5, HPCAL1, HPF1, HPS3, HRH1, HRK, HROB, HSD17B12, HSD17B8, HSDL2, HSP90AA1, HSP90AA4P, HSPA1A, HSPA4, HSPG2, HTT, HYAL2, IBA57, ID4, IER2, IER3, IER3IP1,
IER5, IER5L, IFFO2, IFRD1, IFT140, IFT88, IGDCC3, IGIP, IGSF3, IL15RA, IL16, IL17B, IL2RA, IL4I1, IL6ST, IMPDH1, ING1, ING3, ING4, INKA2, INO80D, INPP5A, INTS1, INTS9, INVS,
IPO7, IPO9, IRAG1, IRAK4, IRF1, IRF2, IRF2BPL, IRF7, IRS2, ISM2, IST1, ITGB1, ITGB2, ITGB6, ITGB8, ITPK1, ITPR2, ITPRID1, ITPRID2, ITPRIP, JAK1, JARID2, JDP2, JMJD1C, JMJD4,
JMJD6, JPT1, JUNB, KANK2, KAT2B, KAT5, KAT6B, KATNBL1, KBTBD2, KBTBD4, KBTBD7, KCNE1, KCNH8, KCNK5, KCNT1, KCP, KCTD11, KCTD15, KDM2B, KDM6B, KDM7A, KDM8, KHDRBS1, KHDRBS3, KIAA0513,
KIAA1614, KIAA2013, KIF2A, KIF3B, KIF3C, KIF5B, KIF9, KLF10, KLF11, KLF13, KLF15, KLF2, KLF3, KLF4, KLF6, KLF7, KLF9, KLHDC2, KLHDC9, KLHL18, KLHL25, KLHL26, KLK5, KLK6, KMT2D,
KMT5B, KMT5C, KRABD5, KRAS, KREMEN1, KREMEN2, KRT17, KRT80, KRTAP5-10, KRTAP5-2, KRTAP5-7, KTI12, KYAT3, L2HGDH, LAMA1, LAMA3, LAMC1, LAMP1, LAMP3, LAMTOR2, LAPTM5, LARGE2, LCORL, LDB3, LEF1,
LENG1, LFNG, LGALSL, LGR4, LGR6, LHFPL2, LHPP, LIN54, LMAN1, LMLN, LMNA, LMX1A, LNPEP, LNPK, LONP1, LPGAT1, LRP1, LRRC24, LRRC27, LRRC45, LRRC73, LRRC74A, LRRC8A, LRRFIP1, LRRN4,
LSM14A, LTBP4, LTO1, LUC7L, LUZP1, LYPD3, LYSMD2, LYSMD4, LYST, LZTS1, MAB21L4, MACF1, MAD2L1BP, MAFA, MAFB, MAFF, MAFK, MAGED2, MAML1, MAMSTR, MANF, MAOB, MAP1B, MAP1LC3B, MAP1LC3B2,
MAP3K1, MAP3K11, MAP3K4, MAP3K9, MAPK1IP1L, MAPK6, MAPKAPK2, MAPKAPK3, MAPKBP1, MAPRE1, MARCKSL1, MARK3, MBD6, MBOAT2, MC1R, MCAM, MCC, MCCC2, MCM9, MCOLN1, MDK, MDM4, MEAF6, MED1, MED13L,
MED14, MED20, MEDAG, MEF2A, MEGF9, MEST, METAP1, METTL21A, METTL25B, METTL27, METTL4, MEX3B, MGAT4A, MIA3, MICAL2, MICOS10-NBL1, MICU1, MIDEAS, MIDN, MINDY2, MIXL1, MKLN1, MKNK2, MKRN2, MLLT10,
MLLT6, MLST8, MLXIP, MNT, MNX1, MOB3B, MOSMO, MPHOSPH6, MPP2, MPRIP, MRPL14, MRPL33, MRPL48, MRPS18C, MRPS23, MRTFA, MSANTD2, MSI2, MSL1, MSX1, MSX2, MT1X, MT2A, MTA2, MTCH2,
MTDH, MTF2, MTMR2, MTR, MTRFR, MTSS2, MTURN, MTX3, MUCL3, MVB12B, MYBPC3, MYCL, MYCLP1, MYH9, MYO10, MYO15B, MYO18B, MYO1D, MYO1E, MYOZ3, N4BP1, NAA50, NAALADL2, NAB2, NAGLU,
NANOS1, NANP, NAP1L4, NARF, NATD1, NAV2, NBL1, NCAM1, NCAPD3, NCF4, NCOA5, NCOR2, NDC1, NDFIP1, NDNF, NDRG1, NDRG2, NDRG3, NDUFA10, NDUFB11, NDUFS8, NDUFV1, NDUFV2, NEK2, NEK7,
NELFCD, NEO1, NEU1, NEURL1B, NFATC2, NFIA, NFIB, NFIL3, NFKBIA, NFYC, NHEJ1, NHERF2, NIBAN1, NID1, NINJ2, NKAIN1, NKD1, NKX1-1, NLRX1, NOBOX, NOG, NOL11, NOL4L, NOS1AP, NOTCH2,
NOTCH4, NOTUM, NPAS3, NR1D1, NR4A1, NR4A3, NRBP1, NRBP2, NREP, NRXN3, NSD2, NSMCE4A, NTMT1, NTN1, NTN5, NTPCR, NUAK2, NUDT15, NUDT3, NUDT4, NUP155, NUP160, NUP42, NXF1, OAT,
OAZ2, OBP2A, OBP2B, OGA, OGDH, OGG1, OIP5, OLFM2, ORC1, OSBPL9, OSCP1, OSGEP, OSGIN2, OSMR, OTOS, OTUB1, P3H1, PABPC1, PABPC3, PACS1, PACSIN2, PAFAH1B1, PAIP2B, PALD1, PALS1,
PAM16, PANK1, PANX1, PANX2, PAQR7, PARD3, PARD3B, PARD6B, PARS2, PATL1, PAX7, PBRM1, PCBP2, PCBP4, PCIF1, PCNP, PCNX1, PCNX2, PDCD2L, PDE4DIP, PDGFC, PDHB, PDIA3, PDIA4, PDLIM4,
PDPN, PDRG1, PDXDC1, PDXDC2P, PDXK, PDYN, PDZD8, PEMT, PEX14, PEX3, PFDN4, PFN3, PGAP2, PGM2L1, PGPEP1, PGPEP1L, PHC2, PHETA1, PHF13, PHF19, PHF23, PHLDA1, PHLDA3, PHLDB3, PHOSPHO1,
PHTF2, PHYKPL, PIGF, PIGU, PIK3C2B, PIK3CB, PIM2, PIP5K1A, PITHD1, PITRM1, PKNOX1, PLAGL2, PLB1, PLBD2, PLCG1, PLD2, PLD4, PLEKHA1, PLEKHA8, PLEKHA8P1, PLEKHG4, PLEKHG5, PLEKHO1, PLEKHO2, PLGRKT,
PLSCR3, PLXNA1, PLXNA2, PLXNB1, PNPLA2, PNPO, POFUT4, POLD4, POLR1G, POLR2A, POLRMT, POU2AF1, PPDPF, PPID, PPIF, PPM1A, PPM1K, PPP1R12B, PPP1R14C, PPP1R3B, PPP1R3E, PPP1R3F, PPP2R5B, PPP3CC, PPP4R1,
PPP4R2, PPP5C, PRC1, PRDM10, PRDM2, PRDX2, PREX1, PRKACB, PRKAR1A, PRKD3, PRKDC, PRMT8, PRNP, PROC, PROCA1, PROS1, PRP4K, PRPF8, PRR12, PRXL2C, PSD3, PSIP1, PSMA6, PSMD1, PSMD3,
PSMD4, PSMD8, PSRC1, PSTK, PTCH2, PTEN, PTGES3, PTGFRN, PTGS1, PTP4A3, PTPRA, PTPRG, PTPRK, PTPRU, PTX3, PUF60, PUM1, PUM2, PUM3, PUSL1, PXDC1, PXDN, PXYLP1, PYGB, PYGO1,
QSER1, RAB11FIP3, RAB11FIP5, RAB33B, RAB35, RAB3D, RAB3IL1, RAB40C, RAB7A, RAB8A, RABEP2, RABGAP1, RABIF, RAD17, RAD18, RAI1, RALGAPA2, RALGAPB, RANBP9, RAP1GAP, RAP1GDS1, RAP2B, RARA, RASA2, RASA3,
RASGRP4, RASL11A, RASSF5, RAVER1, RBM14, RBM14-RBM4, RBM15B, RBM17, RBM38, RBM39, RBM48, RBM6, RBMS1, RBPJ, RBX1, RCAN1, RCAN3, RCC2, RCN3, RCOR1, RCOR3, RDH13, REEP2, REPIN1, RERE,
REV1, REV3L, RFX1, RFX7, RGS12, RHBDD1, RHBDL1, RHEB, RHEBL1, RHOA, RHOBTB1, RIN2, RIPK1, RIPK4, RNF11, RNF182, RNF187, RNF19A, RNF19B, RNF24, RNF38, RNF4, RNF44, RNPS1, ROBO2,
ROCK1, ROCK2, ROR2, RORA, RP2, RPGR, RPL21, RPL37A, RPL37AP8, RPL38, RPLP1, RPS15, RPS27, RPS6KC1, RRP1B, RSBN1, RSRC1, RTCB, RTKN, RTN4RL1, RTRAF, RUFY1, RUFY2, RUFY4, RUNX1,
RUNX3, RWDD3, RXRB, RYK, S100A10, SACK1C, SAMD1, SAMHD1, SARAF, SAV1, SBDS, SBK1, SC5D, SCAPER, SCARA3, SCARB1, SCD, SCLY, SCRT2, SCYL1, SDC1, SDCBP, SDE2, SDK1, SEC22C,
SEC24C, SECISBP2, SEMA3C, SEMA3F, SENP3, SEPHS1, SERF2, SERPINB1, SERPINB8, SERPINE2, SERPINH1, SERTAD1, SERTAD2, SERTAD3, SESTD1, SF3A1, SF3A3, SFMBT1, SFN, SFRP2, SGK1, SGPP1, SGPP2, SH2D6, SH3BGRL2,
SH3BP4, SH3PXD2A, SHANK1, SHB, SHC2, SHC3, SHC4, SHISA5, SIAH1, SIAH2, SIK1, SIL1, SIPA1, SIPA1L3, SIRT1, SIX4, SKA2, SKI, SKIDA1, SKIL, SKP1, SLA, SLBP, SLC19A1, SLC1A3,
SLC22A23, SLC22A4, SLC25A1, SLC25A10, SLC25A23, SLC25A28, SLC25A35, SLC25A36, SLC25A51, SLC25A52, SLC29A3, SLC2A1, SLC2A4, SLC30A1, SLC30A3, SLC34A1, SLC35C1, SLC35E4, SLC36A1, SLC37A4, SLC38A2, SLC39A6, SLC3A2, SLC41A2, SLC44A1,
SLC45A1, SLC45A3, SLC47A1, SLC47A2, SLC4A2, SLC61A1, SLC6A9, SLC7A7, SLCO2A1, SLFN12, SLFN12L, SLX4, SMAD1, SMAD2, SMAD3, SMAD6, SMARCA4, SMARCB1, SMARCC1, SMARCE1, SMCO4, SMDT1, SMIM13, SMIM29, SMIM35,
SMNDC1, SMO, SMPD1, SMPD3, SMURF2, SNAI1, SNAI2, SNAI3, SNAP25, SNAPC2, SNAPC3, SNAPC4, SNED1, SNRK, SNRNP70, SNRPA, SNRPC, SNRPD2, SNRPD3, SNRPN, SNURF, SNX25, SNX3, SOCS2, SOCS3,
SORBS1, SOX12, SOX13, SOX14, SOX4, SOX8, SP1, SP4, SP5, SP6, SP8, SP9, SPAG1, SPAG4, SPAST, SPATA13, SPATA31A1, SPATA31A3, SPATA31A5, SPATA31A6, SPATA31A7, SPATA31C1, SPATA31C2, SPATA31E1, SPECC1,
SPECC1L, SPEG, SPEN, SPIN1, SPRED1, SPRED2, SPSB1, SPSB3, SRC, SRCIN1, SRD5A3, SREBF1, SRFBP1, SRSF1, SRXN1, SSR2, ST3GAL2, ST6GAL1, ST6GAL2, STAC2, STAM, STAT3, STAT5B, STAU1, STAU2,
STIM2, STK10, STK35, STMN3, STOX2, STRADA, STRIP1, STRN, STT3B, STX6, STXBP2, SUCO, SULT2B1, SUPT4H1, SUPT7L, SURF4, SV2B, SWSAP1, SYF2, SYNCRIP, SYNGR1, SYNPO, SYPL1, SZRD1, TAC4,
TACC1, TACR2, TADA1, TAF1, TAF1L, TAF5, TAGLN, TAGLN2, TANC1, TASOR2, TBC1D20, TBCD, TBCEL, TBL1XR1, TBP, TCAF1, TCF3, TCF4, TCF7, TCF7L2, TDG, TEAD1, TEAD4, TENM3, TENT4A,
TENT4B, TENT5B, TET3, TEX2, TEX44, TFAM, TFAP2C, TFDP2, TFEB, TGFB3, TGIF1, THAP1, THBS1, TIAL1, TIAM2, TIGD2, TIGD4, TIMM13, TIMP3, TINAGL1, TINF2, TIPARP, TLCD5, TLE2, TLE3,
TLE6, TMBIM1, TMCC2, TMEM123, TMEM143, TMEM163, TMEM165, TMEM168, TMEM181, TMEM184B, TMEM185B, TMEM192, TMEM201, TMEM222, TMEM33, TMEM39B, TMEM50A, TMEM51, TMEM52, TMEM53, TMEM59L, TMEM63A, TMEM65, TMEM98, TMTC2,
TMX4, TNFRSF11A, TNFRSF1B, TNK2, TNKS2, TNPO1, TNPO2, TNRC18, TOB1, TOM1L1, TOM1L2, TOP1, TOP2B, TP53INP2, TPBGL, TPM1, TRAF6, TRAPPC12, TRAPPC4, TRAPPC9, TRIB2, TRIM28, TRIM29, TRIM33, TRIM37,
TRIM41, TRIM56, TRIM8, TRIOBP, TRIP12, TRMT2A, TRUB1, TSC22D1, TSHZ3, TSKU, TSPAN13, TSPAN17, TSPEAR, TTC38, TTC7A, TTC8, TTYH3, TUBB2B, TUBB4B, TUBGCP5, TVP23A, TXN2, TXNDC11, TXNDC17, TYK2,
UACA, UBA52, UBASH3B, UBE2D2, UBE2E1, UBE2I, UBE2J1, UBE2N, UBE2NL, UBE2Q2, UBE2T, UBE3A, UBIAD1, UBN2, UBQLN1, UBR4, UBTF, UBXN2A, UGP2, UHRF1, ULK1, UMAD1, UMPS, UNK, UNKL,
UPF3A, USE1, USP1, USP19, USP22, USP3, USP31, USP34, USP36, USP48, USP6NL, USP9X, UTP18, UTS2R, UVRAG, UXS1, UXT, VAMP1, VAPA, VARS2, VASP, VEGFA, VEZF1, VGLL4, VIPR1,
VPS13C, VPS37B, VPS54, VWA1, VWCE, WAPL, WDR12, WDR17, WDR38, WDR5, WDR6, WDR76, WDR91, WDSUB1, WHRN, WIPF2, WNT11, WNT5A, WSB1, XPO1, XRN2, XXYLT1, YAF2, YBX2, YPEL5,
YTHDF1, YWHAQ, YWHAZ, YY1, YY1AP1, ZBP1, ZBTB21, ZBTB38, ZBTB4, ZBTB43, ZBTB48, ZBTB7A, ZBTB7B, ZBTB8B, ZC3H4, ZC3H6, ZCCHC3, ZDHHC13, ZFAND2B, ZFAND3, ZFHX3, ZFP1, ZFP36L1, ZFPM1, ZHX1,
ZHX2, ZHX3, ZKSCAN1, ZKSCAN5, ZMAT1, ZMIZ1, ZMYND19, ZNF248, ZNF251, ZNF280D, ZNF281, ZNF292, ZNF324, ZNF324B, ZNF428, ZNF451, ZNF469, ZNF48, ZNF493, ZNF503, ZNF513, ZNF516, ZNF524, ZNF557, ZNF558,
ZNF579, ZNF582, ZNF583, ZNF600, ZNF609, ZNF623, ZNF653, ZNF668, ZNF687, ZNF703, ZNF706, ZNF746, ZNF775, ZNF827, ZNF878, ZNF880, ZNRF3, ZSCAN22, ZSWIM4, ZSWIM6, ZSWIM8, ZYG11A

Gene list: PMC6744561-41467 2019 12125 MOESM7 ESM.xlsx-Normal 309 TCF7 Rep1 Sorted pea-Gene Name TCF7
Study: PMC6744561
